Organism: Mus musculus
Source: Enrichr library MGI Mammalian Phenotype Level 4 2024
Set type: genes associated with a phenotype
Resource: http://www.informatics.jax.org/

Genes (25):
- Ryr2 (ryanodine receptor 2, cardiac)
- Mylk3 (myosin light chain kinase 3)
- Scn5a (sodium channel, voltage-gated, type V, alpha)
- Nkx2-5 (NK2 homeobox 5)
- Irx3 (Iroquois related homeobox 3)
- Scn1a (sodium channel, voltage-gated, type I, alpha)
- Col1a1 (collagen, type I, alpha 1)
- Dsp (desmoplakin)
- Gja5 (gap junction protein, alpha 5)
- Scn3b (sodium channel, voltage-gated, type III, beta)
- Cxadr (coxsackie virus and adenovirus receptor)
- Eya3 (EYA transcriptional coactivator and phosphatase 3)
- Gja1 (gap junction protein, alpha 1)
- Xirp2 (xin actin-binding repeat containing 2)
- Dsg2 (desmoglein 2)
- Lemd2 (LEM domain containing 2)
- Vcl (vinculin)
- Gjd3 (gap junction protein, delta 3)
- Ctsl (cathepsin L)
- Idua (iduronidase, alpha-L)
- Mir1a-2 (microRNA 1a-2)
- Mir1a-1 (microRNA 1a-1)
- Kcnq1 (potassium voltage-gated channel, subfamily Q, member 1)
- Rbm20 (RNA binding motif protein 20)
- Des (desmin)

Gene set: Abnormal Heart Electrocardiography Waveform Feature MP:0010508
